Set: carcinoma, basal cell; skin basal cell carcinoma; skin neoplasms
Species: Homo sapiens
Database: Harmonizome dataset GAD Gene-Disease Associations
Description: disease cluster belonging to disease group cancer (Genetic Association Database)
Set type: disease
Association: gene-disease associations curated from genetic association studies
Measurement: genetic association by data aggregation from genome-wide association and other genetic association studies

Genes (8):
IL1B, GSTA4, MC1R, ERCC2, XRCC3, PTCH1, IL6, IL10
